NONHSAG025150
Homo sapiens, miEAA, NPInter mature

microRNAs (4):
hsa-miR-1306-3p, hsa-miR-18b-5p, hsa-miR-493-5p, hsa-miR-6893-3p
